# IMR90

Organism: Homo sapiens
Source: Enrichr library ARCHS4 Cell-lines
Set type: genes most highly and specifically expressed in a cell line or tissue across uniformly processed public RNA-seq samples
Resource: http://amp.pharm.mssm.edu/archs4

Genes (2392):
EIF4A1P4 TOX2 GAPDHP25 ACTG1P23 EVA1A CDO1 TRERF1 FMOD WASF3 NHLRC1 TUBB6 ARSK MLLT11 GJC1 FBLN2 F2R YWHAZP6 SACS FNDC1 ADAMTS5 KITLG TRPV2 TMEM132A CACNG7 ATP6V0C
INAFM1 STEAP1B FOXC2 CALD1 GRIK2 MICOS10-NBL1 RPSAP52 DNAJB5 PKNOX2 PLOD3 BAG3 GRIA4 ST6GALNAC3 PDGFRL TMEM200C ADHFE1 CDKN2B CAV2 TAMALIN TMEM127 TTC36 AFAP1 GGN ORAI2 GLT8D2
PTHLH ZNF578 SHC4 HEG1 GDNF PCDHGB9P NLGN2 PLCB4 SYT1 SMPD1 RUNX1 PCDHGB1 SKI ARHGAP1 KRTAP4-8 RTL5 NOX4 PLOD1 GPR17 DKK3 SPON2 XYLT2 TEAD2 RBM24 DRD1
PSD PCDHGB6 ZNF618 ECM1 ECSCR TSPYL5 NIPAL3 BOK SERPINH1 NAV3 UACA GAL3ST4 CRH MPRIP SLIT2 TSPYL3 RCN1P2 ATP6V0CP3 F2RL2 WTIP ZFYVE1 ULBP2 FKRP CCN3 RSPO2
MMP3 PELI2 DPYSL4 ST3GAL1 PALM2AKAP2 PDE1C LOX SLC39A13 NOTCH3 MYO1C DPYD ITPRIPL2 MAN1C1 OSTN PHOSPHO1 CST1 ZNF71 CASP12 COL7A1 SLITRK6 DAB1 DDR2 GADD45B LAMA1 PTX3
HSPB7 MGAT1 MSC MYO9B KANK2 SMO HSPA12A HTRA1 DIRAS3 CSF3 DRAP1 CCDC92 CCL2 RPL7P46 PNMA8B LRFN3 MEAK7 GPR173 GCNT4 CEMIP ACTR3P2 GRPR DAPK3 DUX4L50 ZNF528
BDNF ARL10 TTLL1 HHIPL1 BCL9L WWTR1 PRR16 PAOX MAMLD1 LMCD1 FKBP9 BRSK1 CSNK2A3 GPC1 DUSP6 TNFSF12 LAMB1 TECPR2 MAP1B ATL1 CBARP TUBBP1 PLXND1 OSMR COL6A1
ELFN2 EID3 FAM89B DACH2 MAP4K4 TMSB15A LXN CAP1 FRMPD4 CFH NKX2-6 GNG12 LTBP1 HERC4 CXCL10 HS3ST4 IL12A NLGN1 TENM3 EVC IGF2 HSPA8P5 PLEKHN1 PSG2 TRO
SHISAL1 PTN GPSM3 A4GALT TPT1P4 CD59 SYNPO2L TMSB15B DNAJA1P2 FAT3 RTL4 ARHGAP20 SEC61A1 FHL2 CD82 TCAF1P1 WNT5B NES ADAMTS10 NFIX RAB13 LRRC37A13P SUSD5 ALPL TM6SF2
POTEJ PDGFC TMEM59L ARMC9 SLC38A12 NRP1 SRGAP1 CNGA3 MAP2K3 TSLP FBXL7 SNCB FAM86KP TNFRSF11B LRP4 VIM DCUN1D3 MPP4 TRBV5-8 CSF2 TMEM121 ACTBP9 RPSAP53 GPSM1 GLIS3
SERPINE2 TNFRSF1A RAB11B LRRC43 LDOC1 GABRA4 ADD1 TSPO SAMD3 SIGLEC15 TEX29 ZYX MAGED1 LRRC17 OR10A6 AGTR1 SLC17A5 NUDT10 HSPB1P1 ARHGAP23 TRIM8 SOCS5 RAB3A SCN2A PIEZO2
MMP1 TRBV12-3 SNAPC2 TUBB2A RGS18 CTF1 IFFO1 RRAS OGFRL1 KIAA0408 TDRP ACTBP12 ZNF516 FGL2 ETHE1 PTCHD3P1 BCL3 MTCL1 RGS3 MEIS1 SDC3 TRPV4 CAMK2D MYCT1 ZNF491
FAM43A PXDC1 DCC CLEC3B XDH MEDAG TCF4 ARMCX1 RCAN2 SORBS3 PTENP1 TNS1 ZC3H7B LURAP1L SSTR1 LAMC1 RELN CCL7 ADAMTS7P3 TMEM121B KLF12 ENG ZNF880 SGCB TGFBR3L
TBXAS1 STARD13 SARDH COL8A1 RRN3P2 NOMO3 NHERF2 RGS7 SNX5P1 EGR1 TNS3 DLG4 SEMA3A SLC7A14 IGFBP6 ATP10A PFN1P1 RIN3 GPR150 NACC2 ASB5 LAMB2 GAPDHP14 COL5A3 STC1
CLCF1 TMEM108 SBSN RCN1 COL24A1 PRRX1 NIPAL4 MFGE8 CCBE1 SMAD7 DOK6 CPED1 EPHA4 RASSF8 RTL3 CCN1 SCRN1 RFX8 TIMP4 CAMK1G OVCH1 GYG1P1 MAMDC2 MAGEH1 P3H1
IL17RA MAGED4B IL13RA2 MTCL3 MEIS3P1 CACNA1A FLI1 BMS1P15 HLA-B AHDC1 SNTB2 CCDC184 PF4V1 GALNT5 ITM2C TRIM55 ID4 ZNF518B TAGLN ZSWIM2 PTPRQ HGF H1-9P EPAS1 SYNPO2
HIPK4 GLI3 GAPDHP41 GSTT2B SRPX IKBIP REP15 CEND1 NDN FZD6 HOXB5 TPM1 MGAT5 CD99L2 ETS1 GAPDHP31 NR2F1 CDC42EP3 WFDC1 KIF17 CBLN3 C7 NRGN HEPH CPA3
KCNN2 ZSCAN23 FLRT2 PTPRG DCLK2 ARF4 MUSK KCNG1 ZNF677 SRRM3 UBE2SP2 CLIP3 ELL2 CASS4 SEMA6D BATF3 SPEG CCND2 MMP12 GUCA1A PLPPR4 LRRC15 ZEB1 CTSB GPR176
HIF1A EPHA2 GPRC5B ABLIM3 VAT1L FST TMEM263 CHRNA1 SERINC2 ABI3 CYP2U1 RGS4 RAI14 PLPPR5 DDX10P1 LAMA2 FLNC RAB34 MAP7D1 PHLDA2 VAX2 RBMS3 MRGPRX4 SVEP1 MMP23B
CSPG4P3Y EPHB1 HMSD GREM1 GPX8 TMEM184B NR3C2 TUSC3 PSPHP1 SH3RF3 DRP2 IRS1 CCNJP1 ADAMTS12 TPGS1 ANGPTL2 ZNRF2P1 ZNF697 EPHB2 ADRA1B RTL1 FBLIM1 SYNE1 FSCN1 SEMA3D
VSTM4 FZD2 ITGA1 FAM53A CAVIN1 CACNB3 HRAS CORIN CCDC3 DUX4L34 CAV1 GOLIM4 PRR5L KCTD10 FGF14 SYTL3 PCDHGA2 COL8A2 FLNA FAT4 RHOC FKBP14 HSD11B1 PSMB11 GFPT2
ITGB1P1 MARCKS SNX19 CD27 FRG2FP DPF3 ADAMTS2 GSTT2 SGSH TMEM255B FOLR3 HTRA3 GPC6 TRIM6-TRIM34 BCAT1 DTX3 FERMT2 MKRN4P GABBR2 PLPP7 SVIL MASP1 SP100 SH3PXD2A HSPG2
HMGA2 GAS7 RNF128 LAMA4 RPL23AP49 SERPINB2 ACTG1P9 PLEKHO1 TRABD2A CDH4 VGLL3 GDF11 GLRXP3 MXRA5Y LDHAP7 LRRC4 LHFPL1 QPCT PCDH18 CCIN KCTD17 LOXL2 SMARCA1 SERTAD1 DLL4
THBS1 SLC9A7 NACA3P MEIS3P2 PYCARD CNTN3 ST6GALNAC5 DUX4L51 SRSF9P1 FEZ1 TRBV26OR9-2 TBC1D10A RBPJ NIN KIF3C PLK2 NID2 WFS1 EOGT RPS6KA6 H2BW2 CCNJL FRZB MRC2 CLIC4
ULBP3 LOXL4 CDH13 GDF10 ACOX2 LDB2 RCBTB2 ANKRD13A MFAP4 MYPN FOXO3B RELB OLFML2A SH2B3 SCN9A GPX7 PCDHB15 MSN AP2M1 ZFP28 DGKI SH3BGRL3 SH3KBP1 RASA3 KRTAP2-3
PCDHGA11 CRYAB SCHIP1 HOXA3 ACAN GDF5 SCUBE3 HOXB2 ANXA2P1 PDLIM2 NTSR1 ARNT2 PCDH7 HSPB6 CSF1 RRAD FAS MYH9 NNAT UST LRRC32 TSPAN11 DGKA TNFRSF19 ZEB2
DOK5 HAPLN3 CDK2AP1 SCG5 INPP5F TICAM2 GLI1 TXLNB EDNRA ATP2B4 TMEM200B OPCML ANXA2P3 PKMP4 STS IRF2BPL AZIN2 FAM171A1 ACO1 KRTAP4-12 GBP1 ZNF579 IQCJ-SCHIP1 PTGFR CPEB2
SCN8A RFTN2 ROBO4 TSGA10IP TRIM46 PAMR1 SYPL2 EXTL3 C1QTNF1 LCE1F VCL IL36R SLC20A1 COX7A1 COL6A2 MXRA5 HSD3BP5 TAS2R1 COPZ2 SLC9D1 PLOD2 KRTAP4-9 SEPTIN11 NLRC5 PDGFRA
CHRM2 PLAC9 TMSB4X CRISPLD2 SNPH OR1Q1 CPT1C NEXN PMM1 CYP27A1 CAMK2N1 WDR1 PDGFD RPL29P19 IGFBP4 MSRB3 RCN1P1 ICAM5 TWIST2 ITGB5 NAB2 GLIPR2 PRSS35 UCHL1 SSPN
COL4A2 LGALS1 SLC16A3 SPOCK1 NPIPA8 TRAM2 ADGRB2 CHRDL2 VCAN DUSP1 SLC7A5P2 ARMCX4 CHST7 OXTR MGARP APOL5 KRT79 HMGN1P3 S1PR1 SMAD3 TBC1D19 PSG7 LRRC66 CRIP2 TMCC2
ELOVL4 SPRED1 TMEM171 XIRP1 KCND2 DRGX ACVRL1 CD44 EFS SLC9A7P1 CASP1 MAP6 THBS2 ACTG1P12 EML1 SH3PXD2B PKD2 TBX2 GEM BACE1 IDUA MFSD2A ACTG1P20 H2BP2 TEK
SOD3 GPR153 FIBIN TWSG1 NEK7 RBPMS ZBTB4 DDIT4L PLEKHG2 ZHX3 CTTNBP2NL CLEC11A JAM3 ANGPT1 NID1 HOXB4 TCTA MAP4 DAW1 KRTAP1-1 RGMB CHST14 ATOSB SMIM3 TMEM119
MT1E ABTB1 RIMS1 MAGED4 COL1A2 TSPAN5 TNC TRAM1L1 MCAM TMEM106A TUB NPTN CREB3L2 INSYN2A SPHK1 RPL7AP28 ELK3 CATSPERT MCRIP1 ZBTB47 WHR1B GAPDHP60 PLEKHG4B IER3 NF2
DENND2A SOBP DZIP1 LAP3P2 RIN2 ABHD12 LTBP2 LCE2A GAPDHP69 HYCC1 DCSTAMP LMNA NPAS4 PAPPA2 FBLN1 TRBV12-4 SCN5A MMP24OS TGFB2 GLRX COL13A1 COL5A1 EGR2 CSPG4P4Y KRABD1
MMP16 VASP C1R LCE1C SHC3 OR10Y1P KRT33B NOG ADAMTS15 BNC1 CERK RPS6KA2 CCK CEMIP2 GUCY1B1 PSG1 C1QTNF9B PRSS12 BDKRB2 PPP1R3F PCOLCE PCDHGB7 YAP1 OSBPL5 EYA4
FOSL1 RHBDF1 APBA2 ATE1OSP FOXD1 NOTCH2 HOXB8 DENND2B DUSP14 NFIC OPTC NALCN COL12A1 LRP1 TFE3 APBB1 FBN2 GLI2 GPX1P1 ADAM12 IL7R CREB3L1 CRAT DNAH10 ZNF628
RFTN1 GABRA2 S100A16 ZNF347 ADAMTS1 PDCD1LG2 ADGRL4 SLC17A9 OSR1 KDSR TAX1BP3 BEND6 CXCL1 TTC3P1 ALDH1L2 TMEM47 STING1 CAPN5 GPAA1P2 ARHGAP31 RASGRF2 GBGT1 PTPN13 ADAM9 SNAI1
EPG5 PSG9 KCNE5 CST4 EHD1 BCL2A1 HSPA8P1 P3H4 NDST1 SERPINB7 SCARA3 VEPH1 SGIP1 OSBPL1A GLIPR1 DLGAP4 FHL1 RPL13AP20 RASL12 CXCL6 SUGCT ADAMTS7 KCNG2 HDAC9 ARAP3
KRT18P34 DPYSL3 IRAG1 FOSL2 EIF2AK4 CYCSP39 SHC1 HAPLN4 AMZ1 TREH KCTD11 CEACAMP9 SYDE1 ZSCAN18 AOX1 RRBP1 RNF150 ITGB3 HSPA2 IL1R1 SLC45A1 SOCS3 EPB41L3 NEFM CCL3L1
NAP1L1P1 MB21D2 PTK7 CNIH3 C1QTNF2 STXBP6 HSPA8P8 KCTD12 COL4A1 ARHGDIA NIBAN2 NGF LBH SP140 GSN SLC22A17 PCDHGA1 TRIM3 FAM50B ZIK1 CHCHD3P2 GAPDHP58 SHB UBASH3B CSGALNACT2
SVIL2P PPP1R18 IGFBP3 PDLIM1 ACTN4P1 MAP3K5 GPR37 STK24P1 PTCHD4 TIMP3 HOMER3 CFAP46 GPR39 IER5L KRTAP2-4 IRAK3 POM121L9P ZNF853 SHANK1 GAPDHP40 CPXM1 CDH20 NYNRIN ZNF503 TRAC
ITGA11 GRIN3B MYDGF INKA1 GALNT18 MLF2 SORCS2 KCNF1 NBL1 ZNF625 JOSD2 FLT1 FOXP1 SNX18P7 DPP4 TRPA1 CD81 TIMP1 RBFOX2 CORO1C HNRNPA1P27 H3-7 KRTAP2-1 PEAK1 GABRB1
PLIN3 KCNH1 NRXN3 CTIF JAM2 MDFIC NEO1 HS3ST3A1 DUSP5 SLC9A1 TMEM52B SYNE3 AK5 LOC102723475 TNP1 LGALS3 PTGS2 SLC8A1 ACTG1P15 BCAR3 LIF OXCT2P1 CCDC102A CEACAMP11 ZNF703
DENND3 CHN1 FAM167A HOXB3 FARP1 BASP1 ZNF763 TRAK2 TMEM35A CYBRD1 MN1 PTPN14 ACE SCAF1 BMPER PCDHGA12 MT2A MTNR1B PLK3 GALNT6 HCG4B ACTA2 MBOAT7 SYNPO SMIM10
FSTL3 SDC4 FHOD3 POPDC3 CACNA1C BNC2 HTR7P1 DCN PCDHGC5 ARHGAP23P1 GLIS2 CHST1 TNFRSF1B AAK1 HLA-K DISC1 HOXA4 MYO7B ACVR1 OLFML2B HBEGF CT62 SIRPA CNN2P4 CACNA2D1
HS6ST1P1 MIER2 HOXB6 ZNF229 DSE GPR20 FKBP10 MARVELD1 EMILIN1 PDLIM7 OLR1 TLN1 RPL4P2 TRPC4 F10 HSD17B14 NTF3 SNTB1 PGM5P4 PLPPR2 TMEM132B CBR3 SEMA3C TWIST1 CLDN11
NPR3 CTAG2 FGF5 PCDH10 DAAM2 BMP2 CD4 DIRC3 PALLD FTH1P7 KDELR3 ZFHX4 KLHDC1 FNDC4 OR2S2 GPX1P2 CNIH2 BGN LRRC8A MSNP1 HOXA5 COL1A1 ABCA1 ENPP2 IL24
PCDHGC3 OTOGL RAC2 PCDHGA7 RECK CD151 FNDC3B ZFPM2 CCND1 FLRT3 ZNF454 ENC1 COLEC10 ACTBP11 NUAK1 FRY SSH1 PTGER4 NRIP3 GPS2P1 SERPINH1P1 SPATA18 FZD1 GBP3 PCDHGA9
PSG5 DYNLT4 PRKG2 SFRP1 VEGFC PKD1L1 ACTG1P21 RTL9 RAB11FIP5 TRAF1 ZNF827 ATP10D TIMM8AP1 PLBD2 SELPLG DNLZ RGCC HIC1 ZNF521 PAPSS2 RBMS2 CIMAP1C LYNX1 XIRP2 ARID5B
TTC29 COL10A1 CTRB2 EHD3 NAV1 ZNF668 GSTM5 TMSB10 HSPB1 CLIC4P3 GNAI2 SUPT16HP1 ZNF287 SCG2 MMP26 INPP1 TAF7L MMP19 ANPEP TBX5 TOX CHPF2 SYT11 TIMCCP1 TAF13
LYPD1 JUN TMEFF1 CCDC71L MMP10 PCDHB10 CLEC14A STX1B PCDH8P1 DZIP1L CEBPB CAVIN4 BMPR1AP1 TIE1 TGFB1 OR1H1P TNFSF18 SLC35E1P1 KIT PPARD FGFR1 XKR8 WIPI1 FTLP2 NT5E
RUSC2 NRG1 TCEAL7 ABL2 CSPG4 DAB2 MICAL2 RXFP3 IGDCC4 RABAC1 NPR2 P4HA2 ADAM33 SLC9A9 SLC12A4 HHIP TMEM115 CDH2 CCDC107 RASA4DP MAB21L2 TAGLN3 CAP2 KLHL5 PLXNB2
JPH2 DYNLT5 CTAGE11P SLC4A8 GLIS1 ZNF358 ANO1 CYB5R3 PTGS1 WTAPP1 ME3 PKDCC GCNT1P4 PLAUR EVC2 MAPK10 MICOS10P3 H3P4 IL11 EBF1 TRPC5 PPP2R3A SPMAP2L TMEM51 MMP17
ARHGAP10 MMP8 RSU1 TENM4 ACTG1P19 MYOZ2 SNRPEP2 CASP4 PXDN ACTB PIANP TMEM204 TRPC3 TEAD3 EFEMP2 MYOCD KCNJ8 ESM1 ATP8B1 SALL1 SPESP1 PURG RGL1 POPDC1 GSX2
PRSS3 CASTOR1 P3H2 IL6ST ZMIZ1 PKMP1 NUS1P1 BTBD19 COTL1 ZDHHC8 ZBTB38 CHST2 POMC IFI27L2 LMO7DN NXPE3 LUZP2 IER5 SPRY4 RSU1P1 ANKRD35 TG RASA1 ADM ACTBP14
CDC42EP5 KLF7 SHISA3 ZDHHC2 ARHGEF40 MME RTL8B GALNT15 MRGPRF KCTD4 INHBA PELO PXN SDC2 OLFML3 LSAMP FAT1 GFRA1 FAP RFLNB HSP90AA6P PCDHGA3 AHRR TACR1 CERCAM
ADAMTSL5 TMX2-CTNND1 GTF2F2P1 SNCAIP IFNA13 TUBA1A IL6 ZFP3 SUMO4 INA BTBD6 ITGA2 FGD1 MICAL1 RAB32 ZNF469 SYN1 SGCZ MEX3D ANXA2P2 APCDD1 KRT34 NEGR1 PRICKLE1 TNFAIP6
MAP3K7CL GLRB LPP MAML2 TPRG1L CTTNBP2 AMPD3 SNX19P2 OAF PEA15 CIDEA ELN AFAP1L1 KLHL21 ACTG1P16 PRPH2 TMOD2 SELENOM ACTBL2 NABP1 STK32B RNF152 PANX1 ENO1P4 ZNF865
ARSB PRICKLE2 TMEM130 LUM PID1 DIP2C LCE3D GPX1 KLF6 NETO1 CDX1 NRK EPHX4 MPRIPP1 MAPKBP1 TOM1L2 AMOT NPTX1 TMEM117 SMPDL3A ZSWIM4 HIVEP3 AP1S2 EMC10 GALNT4
CDR1 FCRLB LASP1 PARP4P1 BICC1 TLE1P1 COL15A1 CCDC68 GPAA1P1 FIGNL2 BMAL2 EGLN1P1 TTYH3 TSC22D2 LCE2C FCRLA MYOF OR1J4 DBN1 LRIG1 SMURF2 SCN1B ZNF671 SLC16A12 ITGA5
HSPB8 HMGA1P1 KIAA0513 DTX4 CCDC85B DCBLD1 CALU IKBKE LARP6 DAP ZNF575 RTN4 GNAI1 TMEM26 PLPP3 GP5 HTR7 VASN MAPK7 CHST3 CYS1 GNA11 GOLGA8VP ITGB1 CYTL1
PSG3 CEP170P1 PRTFDC1 PCDHGB2 POU2F2 HS6ST1 ARSI RAB43 PDZRN3 CADM1 TMEM244 ROBO3 GPR161 DMWD SYTL2 P3H3 PCBP3 TMEFF2 NPW TRIO PVR PKMP5 MSANTD3 ANO10 SHC1P1
SH2D5 ARHGEF17 SEC16B PODN AFF3 CCL3 TAFA3 CRMP1 GGTLC4P TACC1 ACTBP7 PCOTH IFNWP19 PENK EDNRB DCBLD2 PRDM8 TMEM217 LRP3 WWC3 ASB2 LRRC2 FILIP1L GALNT10 PLEC
RAPH1 ACTBP1 KLF2 PTP4A1P1 RPSAP44 LPXN SOX5 ATOH8 XKRX PCDHB6 MCC CAP1P2 CSDC2 UBTD1 PFKFB3 RPL36AP15 CITED2 YAP1P1 NCKAP5 SLC16A4 MATN2 JCAD KIRREL1 B4GALT7 KISS1
ZNF135 IQSEC3 RASA4 LARGE1 INSYN2B RNF112 ABCC4 HDX IGFBP7 HGSNAT GAPDHP64 PSG6 KMT5AP1 PDCL3P3 THSD4 MAFF ARL4C DUX4L26 SPARC KCNMA1 KCNIP3 TUBB3 HIPK2 MYO1B UCN2
SHROOM4 EDIL3 CCDC8 EYA2 PRDM1 CXCL12 PRRX2 PLAU ZNF385D TFPI2 NXN CTAGE1 SLFN5 SPATA22 MAP1LC3A RASA4B ANKRD1 PCDHGB3 FGF1 MT1L ALG1L6P EVA1B H6PD AHNAK LRFN5
DNALI1 HTR1B VPS53 WNT2 MYO10 FZD7 TLE4 IL36B TRHDE PABPC1P10 FGF20 PTGER2 CSRP1 APBA1 SERPINB8 COL11A1 FRMD4A HECW2 TMED7-TICAM2 GNA12 CDKN1A HOXA2 TNFRSF10D RAB9B SNX29
DRAM1 MROH9 EEF1A1P1 NANOS3 SNX18 TPM4 STC2 HLX ARHGAP6 MRGPRX3 NCKAP5L HMGB3P13 PLD3 ADRA1D FBLN5 AKT3 SLCO2A1 TLN2 ATP6V1G2-DDX39B TEX26 BDKRB1 GABRA5 FNDC11 SAMD14 XKR6
KRTAP2-2 MAGI2 C2CD2 KLF7P1 HAS2 DACT1 ANXA5 FAM180A ANXA2 MAGEL2 MAP3K12 EHD2 MTCO2P22 CLIP4 ZP1 MMP14 SPOCD1 SYNC SLC28A3 PAG1 DNAI3 PHC2 RAB3B TYRP1 SNX19P3
DACT3 SLC15A3 POFUT2 ZMAT3 EFNB1 CYP2S1 PAQR7 SLC66A1LP TMEM158 SPATA20P1 SMTN TIMP2 ARHGAP24 PCDHB5 KIAA1549L SASH1 CDH6 ERAP2 IFT27 KCNU1 HRCT1 PPP2R5B LIMS4 PEAR1 TUBB3P1
EGR3 SPATA31E1 MGRN1 NFATC4 LIMS3 NR2F2 JAZF1 BMPR2 CDC50A ASS1P10 FJX1 ETV1 ACTG2 MTND4P12 TPST1 ITGA4 GAS6 FOXF1 TRIM62 ANTXR1 ZNF439 FES PPP1R3C PDE4B FAM131B
GDF6 EEF1A1P29 FAM86FP KCNA3 ZNF462 SERPINE1 GYG1P3 KRTAP1-5 SLC14A1 VSTM5 KATNAL1 EGFR B3GNT9 CDK7P1 S100A3 WIPF1 KCTD8 CEP170 MLPH CD276 ALPK2 MDGA1 PRKD1 PIP5K1C KCTD16
CLDN1 ZCCHC18 USP44 JDP2 CCN2 FAM162B PCSK7 GAS2L1 ZNF804A GSDME IFI16 MEF2D NDP COL5A2 KCNJ2 CHL1 CSGALNACT1 TMEM71 FABP4 TRPC6 RABEP2 PSG8 PCDHB18P SLC22A4 TSPAN9
ACTN1 TUSC1 MOXD1 DIO2 MCHR1 CMTM3 CTHRC1 LACTB BTBD10P1 ESPNL CBX6 CHIC2 HOOK3 TRIM61 VPS37D ABR TRBV13 EREG CTSK MMP2 RCN3 TM6SF1 MGLL ZNF610 NLRP1
SLC38A4 CSPG4P13 YBX1P6 DNAH10OS TNFSF4 CNN2 IFNE CIART LMF1 ACTBP2 MYO5A ZXDA PNPLA6 COL18A1 SPRED3 CDC42EP2 SERPING1 DNAH5 PLTP GJA3 STOML1 TCF7L1 ADAM19 GNG11 CSRP2
MEX3B LDHAP3 KIF7 SH3TC2 MXRA7 CD63 SLC35C1 CAVIN3 LIMS2 CFL1P2 GNG2 MEST MARCHF10 RASD1 CHPF ADAMTS7P1 MVP NAP1L5 BOC NFIL3 SHROOM2 EIF4A1P2 TNNI3K ITPRIP ATP8B2
CLIP2 RAET1G S100A6 XYLT1 SUFU FOXL1 RIPOR1 SIM2 CDH12P4 CNN1 MAP10 FKBP9P1 SERP2 AXL ADAMTSL1 FAM171B CREB3 GALNS SRPX2 NREP LDB3 RAB36 PSG10P WNT16 DPYSL2
GAS1 CHIC1 SEC24D MIDN FAM171A2 PRKG1 ASIC2 PRAF2 FAIM2 MYLK ADH5P3 DOCK7 METRNL RAB7B PTPN21 NLRP10 STON1 ACTC1 TNFRSF12A CAB39L PARD3B SCN7A FOXN3 LRP10 ELFN1
TRIM22 CHSY1 SLC6A15 RPL7P21 GPRASP2 PTGIR ZKSCAN7 ZNF25 HMCN1 PDGFRB ZNF404 S1PR2 RAMP1 SYT16 MARCHF4 DIRAS1 RIN1 NAP1L3 STEAP3 SUSD6 PPM1AP1 TGM2 SPSB1 POM121B KCNS1
ZNF608 CCN4 CTXN1 TCEAL3 TUBB2BP1 ADAMTS8 TRBV7-9 TIMM8BP2 SSC5D RAB38 IL1RAPL1 OLFM2 LAMP1 FN1 OPTN ACTG1P14 TMTC1 SOX11 MXRA8 SOCS1 PLXNB3 CAPN2 MAN2B2 TMEM256P1 ASPH
MYLKP1 CCDC81 NACAD SNAI2 PCDH9 PHLDB1 COL6A3 GMNC CDR2L AEBP1 KIAA1755 SLFN11 GPR162 FLG NUAK2 TMEM240 PIP4P2 CEP295NL SLC2A10 ARSJ FZD8 MAP1A INSC TCP11 NKAPL
ZNF415 CD248 IL1B TMEM256-PLSCR3 FGF7 GAPDHP63 GPRASP1 ZNF582 BCAR1 CACHD1 PTPRN PCDHGA5 C1QTNF5 LZTS1 EXTL1 LRRN3 PPP1R15A MFAP2 SNED1 TENT5B SERPINA9 FSTL1 SLC35E4 COL3A1 OR10A3
ADAM23 ANGPTL4 PLEKHG5 PLXNA3 PLA2G15 CPZ CALY CXCL5 AGRN ITGBL1 SEMA5A SCARF2 ACTP1 CXCL8 LAPTM4A NUDT11 CDK14 TPT1P9 FAM20C ARMCX2 PCDHGC4 C1S EEF1A1P10 ILK THSD1
CYGB TSPAN4 IGFBP5 RCAN1 NCOR2 ARHGEF10 ABCC1 ZNF132 SMIM10L2B GYPC ITGA3 ACTBP6 PCDHGB4 CNRIP1 PARVA ARHGEF33 NUMBL RAB33A TRIM2 GRK5 CHSY3 CEBPD REEP2 NAP1L1P3 FGF2
PSMC1P2 FICD ADRB2 SNURF EDA2R EXT1 MAP9 PRSS23 TMEM98 GAP43 EPHA5 CD99 DSEL KLHL3 EVI5L DCDC2C IFNA1 SULF1 MSRA ZNF502 TSHZ3 PSG4 HK2P1 CPA4 ZNF319
DOCK10 LHFPL6 RHOJ EFEMP1 ZNF532 TEAD1 TNFSF12-TNFSF13 SEMA3F WNT5A PKIA PTGER1 SEMA7A PCDHB7 EBI3 CLDN23 LIN7A ARF4P1 RND3 MEIS3 PCDHGA10 CAMK4 SPATS2L ZNF354C NAALADL2 FAM219A
CNOT6LP1 CFAP184 S1PR3 NTNG2 LMF2 CTBP2P8 APCDD1L HS3ST3B1 TBC1D2B PCBP4 PKIG CARD16 RUNX1T1 KCNK2 LHCGR ACTRT3 TP53I11 SMIM43 ROR1 EDN1 TM4SF1 FAM114A1 ANO4 LRCH2 COL14A1
PLAT NTNG1 SNRPN TOR4A BAALC AVEN PCDHGA4 SH3RF1 DUSP10 BST1 CTSO LPAR1 ZDHHC1 ALKAL1 VCAM1 UQCRFS1P1 TNS2 LMO7 GPR137B RUNX2 SH3BP4 LOXL1 SIPA1L3 PLEKHA4 RPL4P1
DDAH1 LIMK1 TGFBR2 OR1J2 MAFK TMEM100 ZNF69 AMOTL2 CNTN1 NNMT BMP1 ANKRD53 PABPC1P4 PIK3IP1 FZD9 ARHGAP22 COL16A1 P4HA3 FKBP1C PYGO1 FRMD6 SPRY2 MAPK8IP1 ECE1 FMNL3
BRI3 DCHS1 TGFB1I1 NCS1 SIRPAP1 GJA1 RAPGEF4 ANKRD34A ROBO2 MYADM CPA6 SHISA4 TNFSF15 EIF4A1P10 SLC16A2 PDE5A ITGA7 SGCD ADAMTS6 CLMP HSPB2 CA12 CNN3 PKMP2 NR4A3
FMN1 HSPA8P9 CSMD2 FIBCD1 TGFBI EMP3 QSOX1 KIF26B FOXF2 LRRC8C AMY2B LOXL3 MICU3 ZPLD1 SHROOM3 MRAS VASH1 RRAGA UGCG PABPC5 NCEH1 NAGK SH3BP5L NBPF17P FAM167B
KNDC1 ZBTB7A TMEM200A SLFN12 IL31RA AMIGO2 ZSWIM5P2 EMP1 CRIM1 MYL9 PHLDA3 TREM1 BPGM DKK2 AMPH FKBP7 GJD3 PDE7B CCDC80 FMN2 SIX1 MAB21L1 NEFH TUBBP2 LATS2
CDYL2 RASD2 MOV10L1 PLEKHO2 PTPRM CORO2B KRTAP4-7 KHDRBS3 FCGRT CCDC89 SLAMF8 PHETA2 UBA7 F8A3 RGS20 ENPP1 CNTNAP1 PGM5 STAMBPL1 GPR68 POSTN FMO2 PDLIM4 KRT8P14 RARRES1
SAMD9L TBX3 TRL-AAG2-3 B3GALT2 PAPPA LAYN TPBG FBN1 GJC2 GREM2 ZCCHC24 VAMP5 MUC12 CERKL ALCAM GNGT2 KLHL38 CDK15 CCDC50 ASAP1 C1QTNF7 KIRREL3 ANTXR2 GOT2P2 WLS
BCAR1P2 ADGRA2 CDH11 PGAP4 SEPTIN9 BCAR1P1 GAPDHP67 SAMD4A TBC1D2 MTX1LP NALF1 LMOD1 ANXA6 THY1 PCDHGB5 AP1M1 CD274 CHAC1 LY96 PCDHGA6 TCF21 TPMTP1 IL4R CPQ PITX1
SOX6 NTM EPSTI1 PHLDA1 ZNF560 TPM2 IKBKGP1 GSPT2 CCDC149 CKAP4 SV2A KLHL29 BMERB1 TRIOBP MAP1LC3B2 NECTIN3 PLXNA1
